# Ppp1ca

Organism: Mus musculus
Source: miEAA, miRTarBase mature

microRNAs (3):
mmu-miR-125b-5p, mmu-miR-124-3p, mmu-miR-125a-5p
